Organism: Xenopus laevis
Source: Gene Ontology annotations
Aspect: biological process
Evidence codes: IEA electronic annotation

Genes annotated directly: acts upstream of or within, IEA (10):
ip6k1.L, ip6k1.S, ip6k2.L, ip6k2.S, ipmk.L, ipmk.S, itpka.L, itpka.S, itpkc.L, itpkc.S

GO term: inositol phosphate biosynthetic process
The chemical reactions and pathways resulting in the formation of an inositol phosphate, 1,2,3,4,5,6-cyclohexanehexol, with one or more phosphate groups attached.
Identifier: GO:0032958
Synonyms: inositol phosphate anabolism; inositol phosphate biosynthesis; inositol phosphate formation; inositol phosphate synthesis
Parent terms: is a inositol phosphate metabolic process; is a polyol biosynthetic process; is a organophosphate biosynthetic process
